Kinase: PRKCB1.PRKCB (protein kinase C beta)
Species: Homo sapiens
Database: PTMsigDB
Category: kinase substrate sites from in vitro kinase-to-phosphosite screens

Substrates and sites (41):
- RPL26 (ribosomal protein L26): S9; S12
- SERBP1 (SERPINE1 mRNA binding protein 1): S199
- CRK (CRK proto-oncogene, adaptor protein): S41
- HERC2 (HECT and RLD domain containing E3 ubiquitin protein ligase 2): T1944
- PRKCB (protein kinase C beta): T642
- STRIP1 (striatin interacting protein 1): S339
- F5H8D7: S387; S390
- CTNNA1 (catenin alpha 1): S641; T634
- RIC8A (RIC8 guanine nucleotide exchange factor A): T440
- XRCC6 (X-ray repair cross complementing 6): S6
- RPL24 (ribosomal protein L24): S7
- PGM2L1 (phosphoglucomutase 2 like 1): S175
- HNRNPK (heterogeneous nuclear ribonucleoprotein K): S396
- OSBP (oxysterol binding protein): S190; S193
- SRP14 (signal recognition particle 14): S25
- EEF2 (eukaryotic translation elongation factor 2): S38
- RPL5 (ribosomal protein L5): T177
- RPS3 (ribosomal protein S3): T221
- PTGES3 (prostaglandin E synthase 3): S113
- MAP4 (microtubule associated protein 4): T521
- SNRNP27 (small nuclear ribonucleoprotein U4/U6.U5 subunit 27): S132
- GPI (glucose-6-phosphate isomerase): S107
- CDK7 (cyclin dependent kinase 7): S164; T170
- PRKCG (protein kinase C gamma): T514
- SLC3A2 (solute carrier family 3 member 2): S296
- H2BC21 (H2B clustered histone 21): S39
- ALPP (alkaline phosphatase, placental): T117
- GLCCI1 (glucocorticoid induced 1): S223
- LARP1 (La ribonucleoprotein 1, translational regulator): S550
- RANBP3 (RAN binding protein 3): T295
- NELFE (negative elongation factor complex member E): S131
- UBE2O (ubiquitin conjugating enzyme E2 O): S87
- YAP1 (Yes1 associated transcriptional regulator): S109
- RPL19 (ribosomal protein L19): S122
- PRRC2A (proline rich coiled-coil 2A): S456
- RPS14 (ribosomal protein S14): T140
- H2BC13 (H2B clustered histone 13): S39
- PUS1 (pseudouridine synthase 1): T398
- PLCL2 (phospholipase C like 2): T458
- PIK3C2A (phosphatidylinositol-4-phosphate 3-kinase catalytic subunit type 2 alpha): S60
- DUS3L (dihydrouridine synthase 3 like): T273
